ZNF107 (zinc finger protein 107)
Homo sapiens, ChEA3 tissue library, heart

Content: genes co-expressed with the factor in samples of this tissue

Co-expressed genes (300):
ZNF43, ZNF678, ZNF551, ZNF254, ZNF681, MIS18BP1, LIN54, ZNF708, LRP6, GPATCH2, ARID2, GSTCD, MIER3, MPHOSPH9, ZNF138, PDS5B, SUV39H2, RFX3, ZNF519, ZNF644, ESCO2, REST, ZNF660, NUP155, KRABD5,
ZMYM1, XRCC2, ICE2, GEN1, SMARCAD1, ZSCAN12, CENPC, ZNF721, SLX4IP, ZNF85, SMAD5, QSER1, N4BP2, MRPL42, ZNF850, HAUS6, ZNF737, CEP162, TOPBP1, ANGEL2, ZNF480, FAM111B, RBL1, LIFR, ZNF124,
CCNT2, BRIP1, U2SURP, ZGRF1, RBM26, ZNF141, WDR35, ZNF714, TBC1D32, ZNF451, RP11-255H23.2, ZNF268, AASDH, MAPK8, ANAPC1, RTKN2, BTBD7, ZNF625, ZNF92, ZNF614, ERCC6L2, INTS2, SMAD2, CCDC138, ZMYM4,
ZNF776, GXYLT1, ZBTB10, ZNF207, MSL2, ZNF543, SRFBP1, UTP20, DDX52, DENND11, H1-3, NRIP1, HELLS, BCLAF1, THUMPD1, ZFP14, ZNF184, FIRRM, ZNF426, RBM12, ZNF836, ZNF623, CCDC88A, CNTLN, PUS7L,
MAGI3, ZNF28, ZNF627, MCM8, PELI2, MTPAP, BAG4, TMEM33, DNA2, CRNKL1, ZFP62, POU2F1, CEP152, PIK3C3, ZNF180, SP4, NUP50, FAM135A, ZFP82, ITGB3BP, WDR76, KIAA1143, SKIL, ZNF780A, ETNK1,
ZNF518B, WAPL, RAD54B, ERI2, ATAD2B, ZNF430, TMPO, APAF1, ZNF443, PYGO1, FLVCR1, PRR14L, JMJD1C, MIB1, DYNC2H1, RANBP2, POFUT3, TAF2, PALS1, ASPM, ZNF595, CDKAL1, CNTRL, KIF20B, TAF1B,
SETD2, TBC1D31, PTBP2, DCC, FAT3, TIAM2, TXNDC16, CCDC14, ATF2, TOPORS, RAD51B, DMTF1, PAPOLG, RLF, CSPP1, RAPGEF6, ZNF195, BDP1, TET1, ESCO1, RNGTT, ZNF852, BTBD3, NIPBL, NUP153,
ZBTB8A, MCM9, ZNF792, MMS22L, MLH3, KLHL23, ZNF606, ZNF730, ARL13B, FAM169A, KIF15, POLD3, USP6NL, FUBP1, SPATA7, NUP160, NDC1, TPR, STXBP4, USP1, RBM27, SPICE1, GABPB1, RNF168, MEX3C,
CENPE, ZRANB3, SELENOI, FANCB, C4orf46, KIAA1586, DDX18, GPALPP1, SUZ12, VEZT, GMPS, SASS6, ZNF726, CENPK, PIBF1, CTD-2561J22.2, PRKDC, SCYL3, SLC60A2, SMC6, RPGRIP1L, LCORL, TPP2, ZIK1, STRBP,
NCAPG, CEP192, ZNF286A, EDRF1, GAS2L3, ZSCAN29, LATS1, ZBTB8B, CPAP, SACK1B, SPATA6, DDHD1, CDK6, CCDC171, RFC3, RP11-382A20.3, ZNF594, KDM5A, RSBN1, GPBP1, CSRNP3, SENP5, CD2AP, RANBP17, DCLRE1A,
TIA1, TLK2, TRIM33, ACVR2A, CPSF6, ZNF33A, MANEA, SLF1, HNRNPR, ZNF557, E2F5, SF3B1, KIF18A, ZBTB6, MED17, MTF2, TNKS, TMED8, PANK3, NUP205, ZNF33B, PTPRG, WRN, SACM1L, SCML2,
CIP2A, FRS2, ICE1, MMP16, ZBTB24, ZNF35, TFAM, LMBR1, ASXL3, AHCTF1, DICER1, MAN1A2, FIGNL1, CDC7, RTTN, SLC30A6, PTBP3, EIF4B, BMPR1A, NUDT21, ZNF700, ADAM22, RNF138, WNK3, TOP2A
